GO term: (S)-2-haloacid dehalogenase activity
Species: Aspergillus nidulans FGSC A4
Database: Gene Ontology annotations
Description: Catalysis of the reaction: (S)-2-haloacid + H2O = (R)-2-hydroxyacid + halide.
Identifier: GO:0018784
Synonyms: 2-haloacid dehalogenase activity
Parent terms: is a hydrolase activity, acting on halide bonds, in C-halide compounds
Aspect: molecular function
Evidence codes: IEA electronic annotation

Genes annotated directly (2):
- ANIA_05830 (haloacid dehalogenase, type II): enables, IEA
- ANIA_02361 (haloacid dehalogenase, type II): enables, IEA
